Organism: Bos taurus
Source: Gene Ontology annotations
Aspect: molecular function
Evidence codes: IEA electronic annotation

Genes annotated directly (1):
- FCMR: enables, IEA

GO term: high-affinity IgM receptor activity
Combining with high affinity with an immunoglobulin of an IgM isotype via the Fc region, and transmitting the signal from one side of the membrane to the other to initiate a change in cell activity.
Identifier: GO:0002172
Synonyms: high affinity IgM receptor activity
Parent terms: is a IgM receptor activity
